Disease: Autosomal recessive spastic paraplegia type 84
Species: Homo sapiens
Database: Orphanet rare diseases and associated genes
Identifier: ORPHA:631079
Parent terms: is a Autosomal recessive complex spastic paraplegia

Associated genes (1):
- PI4KA (phosphatidylinositol 4-kinase alpha): disease-causing germline mutation(s), PMID:34415322
